Organism: Homo sapiens
Source: Comparative Toxicogenomics Database

Marker or mechanism genes (12):
- ALOX5 (arachidonate 5-lipoxygenase): PMID 30818366
- ACTA2 (actin alpha 2, smooth muscle): PMID 30818366
- HIPK2 (homeodomain interacting protein kinase 2): PMID 28318631
- LTB4R (leukotriene B4 receptor): PMID 30818366
- COL1A1 (collagen type I alpha 1 chain): PMID 30818366
- FGF2 (fibroblast growth factor 2): PMID 30818366
- ALPK1 (alpha kinase 1): PMID 27542954
- CXCL12 (C-X-C motif chemokine ligand 12): PMID 30818366
- S100A4 (S100 calcium binding protein A4): PMID 30818366
- COL3A1 (collagen type III alpha 1 chain): PMID 30818366
- CXCR4 (C-X-C motif chemokine receptor 4): PMID 30818366
- TGFB1 (transforming growth factor beta 1): PMID 30818366

Disease: Nephrosclerosis
Identifier: MESH:D009400
